Relations of Homo sapiens SLC41A1 in MSigDB transcription factor motif sets, through Pathway Commons

SLC41A1 has its expression controlled by BACH2; EBF2; ESRRA; ETS1; ETV4; GABPA; GABPB2; GATA1; GATA3; JUN; LMO2; MAF; MAZ; OR5I1; PAX4; SP1; SPI1; TFCP2.